Organism: Rattus norvegicus
Source: miEAA, GO Annotations indirect mature

microRNAs (10):
- rno-miR-200a-3p
- rno-miR-138-5p
- rno-miR-29a-3p
- rno-miR-93-5p
- rno-miR-30a-5p
- rno-miR-140-5p
- rno-miR-9a-5p
- rno-miR-34a-5p
- rno-miR-29c-3p
- rno-miR-29b-3p

microRNA set: nuclear inner membrane (GO:0005637)
